Organism: Xenopus laevis
Source: Alliance of Genome Resources disease annotations
Evidence codes: IEA electronic annotation

Associated genes (1):
- aptx.L (aprataxin L homeolog): implicated via orthology, IEA based on APTX (Hsa)

Disease: early-onset ataxia with oculomotor apraxia and hypoalbuminemia
An autosomal recessive cerebellar ataxia that is characterized by progressive cerebellar ataxia including oculomotor apraxia, severe neuropathy and hypoalbuminemia, has material basis in autosomal recessive inheritance of mutation in the APTX gene.
Identifier: DOID:0050754
Synonyms: adult-onset ataxia with oculomotor apraxia; AOA; AOA1; ataxia-oculomotor apraxia 1; ataxia-oculomotor apraxia syndrome; Ataxia-telangiectasia-like syndrome
Parent terms: is a autosomal recessive cerebellar ataxia; is a apraxia; is a Hypoalbuminemia
